# autosomal recessive nonsyndromic deafness 26

Organism: Xenopus laevis
Source: Alliance of Genome Resources disease annotations
Evidence codes: IEA electronic annotation

An autosomal recessive nonsyndromic deafness that has material basis in homozygous mutation in the GAB1 gene on chromosome 4q31.

Associated genes (2):
- gab1.L (GRB2 associated binding protein 1 L homeolog): implicated via orthology, IEA based on GAB1 (Hsa)
- gab1.S (GRB2 associated binding protein 1 S homeolog): implicated via orthology, IEA based on GAB1 (Hsa)

Identifier: DOID:0110484
Synonyms: autosomal recessive deafness 26; AUTOSOMAL RECESSIVE NONSYNDROMIC HEARING LOSS 26; DFNB26
Parent terms: is a autosomal recessive nonsyndromic deafness
